GO term: response to lipid
Species: Canis lupus familiaris
Database: Gene Ontology annotations
Description: Any process that results in a change in state or activity of a cell or an organism (in terms of movement, secretion, enzyme production, gene expression, etc.) as a result of a lipid stimulus.
Identifier: GO:0033993
Parent terms: is a response to chemical
Child terms with annotated genes: response to lipid hydroperoxide (2); response to estradiol (21); response to lipopolysaccharide (116); response to retinoic acid (29); response to vitamin D (8); response to testosterone (2); response to triglyceride (1); response to prostaglandin (14); response to sterol (10); response to steroid hormone (79); response to fatty acid (16); cellular response to lipid (255); response to bile acid (5); response to dehydroepiandrosterone (1); response to forskolin (7); response to phorbol 13-acetate 12-myristate (2)
Aspect: biological process
Further genes annotated only to more specific terms: 328
Evidence codes: IEA electronic annotation

Genes annotated directly: involved in, IEA (8):
PCK2, TGFBR2, PTGFR, PCK1, PTGER4, NKX3-1, CD36, ESR2
